# LINC01465

Organism: Homo sapiens
Source: Enrichr library lncHUB lncRNA Co-Expression
Set type: genes whose expression correlates most with the named gene across public RNA-seq samples
Resource: https://amp.pharm.mssm.edu/lnchub/

Genes (100):
- ABHD14A (abhydrolase domain containing 14A)
- ARL6IP4 (ARF like GTPase 6 interacting protein 4)
- ARMCX2 (armadillo repeat containing X-linked 2)
- ATRAID (all-trans retinoic acid induced differentiation factor)
- B9D1 (B9 domain containing 1)
- BLOC1S1 (biogenesis of lysosomal organelles complex 1 subunit 1)
- C11orf71 (chromosome 11 open reading frame 71)
- C16orf46 (chromosome 16 open reading frame 46)
- CPLANE2 (ciliogenesis and planar polarity effector complex subunit 2)
- CPQ (carboxypeptidase Q)
- CRYGN (crystallin gamma N)
- CTSB (cathepsin B)
- DBP (D-box binding PAR bZIP transcription factor)
- DNAJC28 (DnaJ heat shock protein family (Hsp40) member C28)
- DNAJC30 (DnaJ heat shock protein family (Hsp40) member C30)
- DRAP1 (DR1 associated protein 1)
- DRC11 (dynein regulatory complex subunit 11)
- DUSP28 (dual specificity phosphatase 28)
- ECI1 (enoyl-CoA delta isomerase 1)
- ELAC1 (elaC ribonuclease Z 1)
- EPOR (erythropoietin receptor)
- FBXL9P (F-box and leucine rich repeat protein 9, pseudogene)
- FKBP2 (FKBP prolyl isomerase 2)
- FOXE1 (forkhead box E1)
- FSCN2 (fascin actin-bundling protein 2, retinal)
- FTCDNL1 (formiminotransferase cyclodeaminase N-terminal like)
- GAL3ST3 (galactose-3-O-sulfotransferase 3)
- HHEX (hematopoietically expressed homeobox)
- HSD17B8 (hydroxysteroid 17-beta dehydrogenase 8)
- IFTAP (intraflagellar transport associated protein)
- INO80B-WBP1 (INO80B-WBP1 readthrough (NMD candidate))
- INPP5J (inositol polyphosphate-5-phosphatase J)
- ISCA2 (iron-sulfur cluster assembly 2)
- ISCU (iron-sulfur cluster assembly enzyme)
- KCNJ16 (potassium inwardly rectifying channel subfamily J member 16)
- KLHL14 (kelch like family member 14)
- LCN12 (lipocalin 12)
- LEKR1 (leucine, glutamate and lysine rich 1)
- LIPG (lipase G, endothelial type)
- LPCAT2 (lysophosphatidylcholine acyltransferase 2)
- LRMDA (leucine rich melanocyte differentiation associated)
- LURAP1 (leucine rich adaptor protein 1)
- MAP3K12 (mitogen-activated protein kinase kinase kinase 12)
- MEPCE (methylphosphate capping enzyme)
- METTL23 (methyltransferase 23, arginine)
- MIEF2 (mitochondrial elongation factor 2)
- MPV17 (mitochondrial inner membrane protein MPV17)
- MRPL40 (mitochondrial ribosomal protein L40)
- MRPL53 (mitochondrial ribosomal protein L53)
- MUC15 (mucin 15, cell surface associated)
- MYG1 (MYG1 exonuclease)
- NAB2 (NGFI-A binding protein 2)
- NDUFAF3 (NADH:ubiquinone oxidoreductase complex assembly factor 3)
- NDUFB2 (NADH:ubiquinone oxidoreductase subunit B2)
- NDUFC1 (NADH:ubiquinone oxidoreductase subunit C1)
- NPC2 (NPC intracellular cholesterol transporter 2)
- PAX8 (paired box 8)
- PDE8B (phosphodiesterase 8B)
- PEBP1 (phosphatidylethanolamine binding protein 1)
- PEF1 (penta-EF-hand domain containing 1)
- PFN4 (profilin family member 4)
- PIGB (phosphatidylinositol glycan anchor biosynthesis class B)
- PIGBOS1 (PIGB opposite strand 1)
- PIN4 (peptidylprolyl cis/trans isomerase, NIMA-interacting 4)
- PLPP3 (phospholipid phosphatase 3)
- RAB11B (RAB11B, member RAS oncogene family)
- RAPGEF3 (Rap guanine nucleotide exchange factor 3)
- RGL3 (ral guanine nucleotide dissociation stimulator like 3)
- RHBDD2 (rhomboid domain containing 2)
- RILP (Rab interacting lysosomal protein)
- RNASEK (ribonuclease K)
- RNASEK-C17orf49 (RNASEK-C17orf49 readthrough)
- RSPH6A (radial spoke head 6 homolog A)
- S100A13 (S100 calcium binding protein A13)
- S100A5 (S100 calcium binding protein A5)
- SDC2 (syndecan 2)
- SERGEF (secretion regulating guanine nucleotide exchange factor)
- SLC25A29 (solute carrier family 25 member 29)
- SLC26A4 (solute carrier family 26 member 4)
- SLC48A1 (solute carrier family 48 member 1)
- SMIM1 (small integral membrane protein 1 (Vel blood group))
- SWI5 (SWI5 homologous recombination repair protein)
- TG (thyroglobulin)
- TMED4 (transmembrane p24 trafficking protein 4)
- TMEM115 (transmembrane protein 115)
- TMEM243 (transmembrane protein 243)
- TMEM35B (transmembrane protein 35B)
- TMEM42 (transmembrane protein 42)
- TPMT (thiopurine S-methyltransferase)
- TRAPPC3 (trafficking protein particle complex subunit 3)
- TRMT9B (tRNA methyltransferase 9B (putative))
- TSHR (thyroid stimulating hormone receptor)
- TXNL1 (thioredoxin like 1)
- UBXN6 (UBX domain protein 6)
- UQCC5 (ubiquinol-cytochrome c reductase complex assembly factor 5)
- UROD (uroporphyrinogen decarboxylase)
- WDR86 (WD repeat domain 86)
- ZBED2 (zinc finger BED-type containing 2)
- ZC2HC1C (zinc finger C2HC-type containing 1C)
- ZFAND2B (zinc finger AN1-type containing 2B)
